# MP_BLEB

Organism: Mus musculus
Source: MSigDB 2026.2.Mm, Mammalian Phenotype Ontology

presence of a blister-like, nearly hemispherical structure filled with air, serous fluid or blood

Members (12):
- Crim1 (cysteine rich transmembrane BMP regulator 1)
- Glmn (glomulin, FKBP associated protein)
- Frem2 (Fras1 related extracellular matrix protein 2)
- Cep97 (centrosomal protein 97)
- Lmx1a (LIM homeobox transcription factor 1 alpha)
- Grip1 (glutamate receptor interacting protein 1)
- Fras1 (Fraser extracellular matrix complex subunit 1)
- Gli3 (GLI-Kruppel family member GLI3)
- Fgfr1 (fibroblast growth factor receptor 1)
- Alg10 (ALG10 alpha-1,2-glucosyltransferase)
- Frem1 (Fras1 related extracellular matrix protein 1)
- T (brachyury, T-box transcription factor T)

Exact source: MP:0008854
